# positive regulation of striated muscle cell apoptotic process

Organism: Mus musculus
Source: Gene Ontology annotations
Aspect: biological process
Evidence codes: ISO sequence orthology

Any process that increases the rate or extent of striated muscle cell apoptotic process, a form of programmed cell death induced by external or internal signals that trigger the activity of proteolytic caspases whose actions dismantle a striated muscle cell and result in its death.

Genes annotated directly (2):
- Casp12 (caspase 12): involved in, ISO
- Tlr2 (toll-like receptor 2): involved in, ISO

Further genes annotated to more specific terms (29):
- Smad4 (SMAD family member 4)
- Eif5a (eukaryotic translation initiation factor 5A)
- Mapk8 (mitogen-activated protein kinase 8)
- Gata6 (GATA binding protein 6)
- Hmgcr (3-hydroxy-3-methylglutaryl-Coenzyme A reductase)
- Capn2 (calpain 2)
- Camk2a (calcium/calmodulin-dependent protein kinase II alpha)
- Capn1 (calpain 1)
- Pou4f2 (POU domain, class 4, transcription factor 2)
- Agt (angiotensinogen)
- Adrb2 (adrenergic receptor, beta 2)
- Zfas1 (zinc finger, NFX1-type containing 1, antisense RNA 1)
- Trem1 (triggering receptor expressed on myeloid cells 1)
- Adcy10 (adenylate cyclase 10)
- Tigar (Trp53 induced glycolysis regulatory phosphatase)
- Mff (mitochondrial fission factor)
- Ltk (leukocyte tyrosine kinase)
- Ptpn1 (protein tyrosine phosphatase, non-receptor type 1)
- Atp2a2 (ATPase, Ca++ transporting, cardiac muscle, slow twitch 2)
- Adrb1 (adrenergic receptor, beta 1)
- Cxcr2 (C-X-C motif chemokine receptor 2)
- Map3k5 (mitogen-activated protein kinase kinase kinase 5)
- Camk2d (calcium/calmodulin-dependent protein kinase II, delta)
- Trp53 (transformation related protein 53)
- Fndc1 (fibronectin type III domain containing 1)
- Fbxo32 (F-box protein 32)
- Igfbp3 (insulin-like growth factor binding protein 3)
- Bnip3 (BCL2/adenovirus E1B interacting protein 3)
- Pten (phosphatase and tensin homolog)

Identifier: GO:0010663
Parent terms: is a positive regulation of muscle cell apoptotic process; is a regulation of striated muscle cell apoptotic process
Regulates: positively regulates striated muscle cell apoptotic process
Child terms with annotated genes: positive regulation of cardiac muscle cell apoptotic process (29)
